response to glucose
Saccharomyces cerevisiae S288C, Gene Ontology annotations

Any process that results in a change in state or activity of a cell or an organism (in terms of movement, secretion, enzyme production, gene expression, etc.) as a result of a glucose stimulus.

Identifier: GO:0009749
Synonyms: response to glucose stimulus
Parent terms: is a response to hexose
Child terms with annotated genes: cellular response to glucose stimulus (13)
Aspect: biological process
Evidence codes: IDA direct assay; IGI genetic interaction; IMP mutant phenotype

Genes annotated directly (4):
- BUL1 (ubiquitin-ubiquitin ligase BUL1): involved in, IGI with ROD1 PMID:29514933
- YCK1 (serine/threonine protein kinase YCK1): involved in, IMP PMID:14755054
- YCK2 (serine/threonine protein kinase YCK2): involved in, IMP PMID:14755054
- ZPR1 (zinc finger-containing protein ZPR1): involved in, IDA PMID:9852145

Further genes annotated to more specific terms (11):
- GPA2 (guanine nucleotide-binding protein subunit alpha)
- GPB1 (Gpb1p)
- GPB2 (Gpb2p)
- GPR1 (Gpr1p)
- PFK2 (6-phosphofructokinase subunit beta)
- REG2 (protein phosphatase regulator REG2)
- RGT2 (glucose sensor)
- ROD1 (Rod1p)
- SNF3 (glucose sensor)
- STB3 (Stb3p)
- TPK2 (cAMP-dependent protein kinase catalytic subunit TPK2)
